Relations of Homo sapiens TFR2 in curated interaction databases, through Pathway Commons

TFR2 interacts with ATP4A (BioGRID) [PMID 17255364]; BRD4 (BioGRID) [PMID 33961781]; CD81 (BioGRID) [PMID 25635054]; CFTR (IntAct) [PMID 35156780]; DCLRE1B (BioGRID) [PMID 18202258]; EXT1 (IntAct/BioGRID) [PMID 28514442]; FBXO6 (BioGRID) [PMID 22268729]; GALNT12 (BioGRID) [PMID 33961781]; GLG1 (BioGRID) [PMID 33961781]; HFE (HPRD) [PMID 9465039]; LRRFIP1 (IntAct/BioGRID) [PMID 28514442, 33961781]; MAD2L2 (IntAct/BioGRID) [PMID 28514442]; OLFM4 (IntAct/BioGRID) [PMID 32296183]; PDF (IntAct/BioGRID) [PMID 28514442]; PFKL (IntAct/BioGRID) [PMID 28514442]; POP4 (BioGRID) [PMID 33961781]; SEC22A (IntAct/BioGRID) [PMID 32296183]; SOCS3 (BioGRID) [PMID 21988832]; TAF5L (BioGRID) [PMID 33961781]; TBC1D2B (BioGRID) [PMID 33961781]; TF (BioGRID/HPRD) [PMID 11027676]; TINF2 (BioGRID) [PMID 18202258]; TRIM55 (IntAct) [PMID 31391242].